Organism: Homo sapiens
Source: Enrichr library Rummagene kinases
Set type: gene sets mined from supplementary tables of open-access papers
Resource: https://rummagene.com/

Genes (19):
PKP2, MYH6, KCNQ1, DSP, CSRP3, MYH7, TNNT2, RBM20, TPM1, MYBPC3, CASQ2, DSC2, MYL2, ANK2, PKP4, CAV3, RYR2, KCNH2, TTN

Gene set: PMC3607113-jmedgenet-2012-101270-s2.pdf-28-TTN TTN
Study: PMC3607113
